Campomelic dysplasia
Homo sapiens, Enrichr library Rare Diseases GeneRIF Gene Lists

Set type: genes associated with a disease
Resource: https://www.ncbi.nlm.nih.gov/gene/about-generif

Genes (10):
MED25, KCNJ16, SLC39A11, KCNJ2, MIR145, SOX9, XYLT1, IGFBP7, SRY, SHH
